Disease: streptococcal meningitis
Species: Homo sapiens
Database: Alliance of Genome Resources disease annotations
Description: A bacterial meningitis that has material basis in streptococcal bacteria.
Identifier: DOID:11574
Parent terms: is a bacterial meningitis
Evidence codes: IEA electronic annotation

Associated genes (1):
- MIR146A (microRNA 146a): marker via orthology, IEA based on Mir146a (Rno)
